Disease: Wilms Tumor 6
Species: Rattus norvegicus
Database: Rat Genome Database disease ontology annotations
Description: This tumor is the most common renal tumor of childhood. It is often described as an embryonal tumor, as it arises from embryonal cells in which growth and/or differentiation have become dysregulated during development.
Identifier: DOID:9007268
Synonyms: CHILDHOOD KIDNEY WILMS TUMOR; WT6
Parent terms: is a hereditary Wilms' tumor
Evidence codes: ISO sequence orthology

Genes annotated directly (1):
- Rest (RE1-silencing transcription factor): ISO from ClinVar PMID:25741868 | susceptibility, ISO from OMIM
